Organism: Rattus norvegicus
Source: miEAA, GO Annotations indirect mature

microRNAs (83):
rno-let-7a-5p, rno-let-7d-3p, rno-miR-1-3p, rno-miR-101a-3p, rno-miR-103-3p, rno-miR-106b-5p, rno-miR-107-3p, rno-miR-124-3p, rno-miR-130a-3p, rno-miR-132-3p, rno-miR-133a-3p, rno-miR-133a-5p, rno-miR-133b-3p, rno-miR-135a-5p, rno-miR-138-5p, rno-miR-140-5p, rno-miR-141-3p, rno-miR-143-3p, rno-miR-144-3p, rno-miR-145-5p, rno-miR-146a-5p, rno-miR-146b-5p, rno-miR-150-5p, rno-miR-17-5p, rno-miR-181a-5p,
rno-miR-181c-5p, rno-miR-182, rno-miR-18a-5p, rno-miR-190a-5p, rno-miR-192-5p, rno-miR-195-5p, rno-miR-199a-5p, rno-miR-19b-3p, rno-miR-200a-3p, rno-miR-200b-3p, rno-miR-200c-3p, rno-miR-203a-3p, rno-miR-206-3p, rno-miR-208a-3p, rno-miR-208b-3p, rno-miR-21-5p, rno-miR-212-3p, rno-miR-214-3p, rno-miR-215, rno-miR-23b-5p, rno-miR-24-3p, rno-miR-25-3p, rno-miR-27a-3p, rno-miR-27a-5p, rno-miR-27b-3p,
rno-miR-290, rno-miR-29a-3p, rno-miR-29b-3p, rno-miR-30a-5p, rno-miR-30b-5p, rno-miR-30c-5p, rno-miR-30e-5p, rno-miR-31a-5p, rno-miR-320-3p, rno-miR-338-3p, rno-miR-344b-1-3p, rno-miR-34a-3p, rno-miR-34a-5p, rno-miR-350, rno-miR-351-3p, rno-miR-363-3p, rno-miR-382-5p, rno-miR-383-5p, rno-miR-429, rno-miR-433-3p, rno-miR-434-3p, rno-miR-450a-5p, rno-miR-494-3p, rno-miR-499-5p, rno-miR-503-5p,
rno-miR-652-3p, rno-miR-7a-5p, rno-miR-7b, rno-miR-93-5p, rno-miR-96-5p, rno-miR-98-5p, rno-miR-99a-5p, rno-miR-9a-5p

microRNA set: positive regulation of transcription by RNA polymerase II (GO:0045944)
